ESX1 (ESX homeobox 1)
Homo sapiens, ChEA3 tissue library, liver

Content: genes co-expressed with the factor in samples of this tissue

Co-expressed genes (300):
RP11-700P18.2, RP11-63K6.4, UBE2V1P11, OR4F8P, RP11-146F11.2, GGTLC1, AC079325.5, LDHAL6DP, RPL3P13, BCAS2P1, RP4-706A16.3, EIF4BP4, RPL5P21, DNASE2B, RP11-51L5.2, AC006026.1, RP11-419N10.5, TPT1P6, DBIP2, TMSB4XP1, MTND1P22, DCLRE1CP1, RPL39P34, AC009474.2, PITX3,
RP11-585F1.8, U51561.1, HMGA1P5, RP11-746M1.8, MTND3P21, OR1F12P, KRTAP5-5, AC092610.12, AC108448.2, RP11-392E22.3, HNRNPA1P63, RPL23AP41, UTF1, OR52B3P, IGLJ1, MRRFP1, CH17-124M20.1, AP000349.1, AP000349.2, RPSAP61, BTNL2, TRBV4-1, EIF5AP4, CTB-47B8.1, RP11-147K6.1,
RP11-26H16.4, KRT18P50, AC079741.2, PPP1R2P6, DMRTC1, CYP1D1P, RP11-20O24.4, ATF4P3, DGKZP1, MAP2K4P1, ST13P13, CCL1, CNN2P9, ATP5MC2P4, RP11-351O1.3, TPT1P7, RPL5P10, RP11-730A19.7, RP11-130L8.3, RP11-14K2.1, CTC-340A15.1, AC006195.2, RAC1P3, FUNDC2P4, TCF15,
DEFT1P, GMPSP1, TXNP5, BRAFP1, RPL5P5, RP11-152F13.10, SCT, RP13-228J13.5, CTD-2022H16.3, MTND6P24, RP11-416A17.1, RP11-565J7.1, RPL15P2, FAM180A, RP11-159H22.1, OR52U1P, RPL9P31, AC010878.3, RPL5P12, RP11-75A9.3, SPACA5, RP11-139K1.2, RPL3P4, RP11-386I14.2, PM20D1,
RNF126P1, ADH5P4, RPL36AP43, STRA8, RP11-357K9.2, PHF5A, TRBV5-1, SLC25A5P2, GTF2IP5, TRBJ2-6, CTC-360J11.4, RP1-159M24.1, RPS4XP20, SLC5A7, RP11-481H12.1, OR52T1P, ARL4AP2, LL0XNC01-240C2.1, CRYBA1, RP11-163O19.8, RP11-1029M24.1, RPL5P3, AC013404.1, GALP, EEF1B2P3,
RP5-1132H15.3, RP5-1052I5.2, RPL5P34, CFAP61, DUSP8, ADGRB3, C1QTNF4, DNAI7, GAPDHP52, RP11-343B22.2, ZSCAN1, RP11-467I20.3, PRSS44P, RPL3P9, CYP3A51P, RP11-79D8.2, RP11-1042B17.1, RP11-724O16.1, SGCA, KCNK7, TREX2, MTCP1, RPL5P27, PODN, FCF1P7,
RP11-360D2.2, RP11-458F8.1, KAT5, C19orf18, RPRML, SLC25A5P3, PTGES3P1, RPL5P28, KRTAP5-1, RP11-494O16.3, AC016734.2, AC108463.2, GPR26, SLC37A3, SYNDIG1, CCDC160, AC008155.1, CABCOCO1, BCL7B, RP11-1070B7.2, RP5-849H19.2, AANAT, RPS24P12, RPL3P5, ACR,
JTBP1, RPL6P30, SOWAHD, RP11-397E7.1, HNRNPA1P61, RPL36AP13, CHCHD2P9, RPL12P4, RP11-446E24.4, RPL35P5, RP11-718B12.5, EIF4A1P7, RPL5P9, MYOZ3, ELOCP19, CLVS1, KRT18P2, RPS2P55, KCNK13, C20orf202, EEF1GP8, CH507-216K13.1, RPL4P2, PLEKHA3P1, ZDHHC6,
PLP1, RP11-544A12.5, PIM3, RPL18AP3, RGS8, GPR34, NAGA, HNRNPA1P58, SPDYE17, OR52K3P, HAUS7, ARTN, PTN, NEDD9, WDR64, CTC-441N14.4, RPS3AP5, PSMF1, ATP6AP2, TRBV20-1, CRYGN, GNG5B, SNX16, FAM199X, RPL3P10,
FDPSP5, AC009245.3, ARRDC5, IMPDH1P10, OTOA, LDB3, MTRNR2L2, PFDN5, UBE2A, OLFM5P, RP11-428P16.2, RP11-568A7.1, HRAS, ARHGDIG, NAA20, RP4-781L3.1, KRT18P35, POLR3F, RP11-432N13.2, PAICSP5, GNAQ, H2AZP6, TPK1, RPL23AP61, C6orf52,
RP11-170M17.2, RP13-672B3.2, RBM44, ZNF474, AGK, RPL5P6, RP11-434D2.10, XXBAC-BPG181M17.5, SMIM30, CPNE2, RPS3AP6, BX842568.2, ART5, RPL5P26, TMIE, TPT1P9, TMEM240, PECR, RPL5P1, TMEM14C, RPL7P23, GEMIN8P4, HHIPL1, NRL, CLECL1,
P2RX3, ZCCHC3, RPGR, PGBD3, GZF1, LYARP1, RP11-597G23.1, BRD1, ZNF630, EFCC1, IGLV4-3, DCLK2, RPF1, RP11-40F6.1, SLC25A43, RBM22, DIPK2B, EEF1B2P6, FGF4, MRPL23, HNRNPA1P3, RP11-36C20.1, TMEM47, RPL32P34, RP11-580P21.1
